KEGG_JAK_STAT_SIGNALING_PATHWAY
Homo sapiens, MSigDB 2026.2.Hs, KEGG legacy pathways

Jak-STAT signaling pathway. The Janus kinase/signal transducers and activators of transcription (JAK/STAT) pathway is one of a handful of pleiotropic cascades used to transduce a multitude of signals for development and homeostasis in animals, from humans to flies. In mammals, the JAK/STAT pathway is the principal signaling mechanism for a wide array of cytokines and growth factors. Following the binding of cytokines to their cognate receptor, STATs are activated by members of the JAK family of tyrosine kinases. Once activated, they dimerize and translocate to the nucleus and modulate the expression of target genes. In addition to the activation of STATs, JAKs mediate the recruitment of other molecules such as the MAP kinases, PI3 kinase etc. These molecules process downstream signals via the Ras-Raf-MAP kinase and PI3 kinase pathways which results in the activation of additional transcription factors.

Exact source: hsa04630

Members (155):
AKT1, AKT2, AKT3, BCL2L1, CBL, CBLB, CBLC, CCND1, CCND2, CCND3, CISH, CLCF1, CNTF, CNTFR, CREBBP, CRLF2, CSF2, CSF2RA, CSF2RB, CSF3, CSF3R, CSH1, CTF1, EP300, EPO,
EPOR, GH1, GH2, GHR, GRB2, IFNA1, IFNA10, IFNA13, IFNA14, IFNA16, IFNA17, IFNA2, IFNA21, IFNA4, IFNA5, IFNA6, IFNA7, IFNA8, IFNAR1, IFNAR2, IFNB1, IFNE, IFNG, IFNGR1, IFNGR2,
IFNK, IFNL1, IFNL2, IFNL3, IFNLR1, IFNW1, IL10, IL10RA, IL10RB, IL11, IL11RA, IL12A, IL12B, IL12RB1, IL12RB2, IL13, IL13RA1, IL13RA2, IL15, IL15RA, IL19, IL2, IL20, IL20RA, IL20RB,
IL21, IL21R, IL22, IL22RA1, IL22RA2, IL23A, IL23R, IL24, IL26, IL2RA, IL2RB, IL2RG, IL3, IL3RA, IL4, IL4R, IL5, IL5RA, IL6, IL6R, IL6ST, IL7, IL7R, IL9, IL9R,
IRF9, JAK1, JAK2, JAK3, LEP, LEPR, LIF, LIFR, MPL, MYC, OSM, OSMR, PIAS1, PIAS2, PIAS3, PIAS4, PIK3CA, PIK3CB, PIK3CD, PIK3CG, PIK3R1, PIK3R2, PIK3R3, PIK3R5, PIM1,
PRL, PRLR, PTPN11, PTPN6, SOCS1, SOCS2, SOCS3, SOCS4, SOCS5, SOCS7, SOS1, SOS2, SPRED1, SPRED2, SPRY1, SPRY2, SPRY3, SPRY4, STAM, STAM2, STAT1, STAT2, STAT3, STAT4, STAT5A,
STAT5B, STAT6, TPO, TSLP, TYK2
